Organism: Homo sapiens
Source: ChEA3, Enrichr query co-occurrence library
Content: the 300 genes that most often appear with the factor in gene lists submitted for enrichment analysis

Co-occurring genes (299):
CXCL10, TINAGL1, VCAM1, DLEC1, AURKB, IL1B, HECA, AIF1, HMOX1, SLC40A1, AOAH, PLPPR3, CCL5, MPEG1, CXXC1, CCL4, LY86, LCN2, S100A9, MS4A4A, CD14, S100A8, HOOK3, C1QC, BHLHE40,
IRF8, C1QB, LGALS13, LPL, RSAD2, CYBB, TNFAIP3, PTGS2, PLA2G7, RGS18, EGR1, EGR2, CCL2, ADGRE1, RGS1, ATF3, IGSF6, CSF3R, DNASE1L3, HPGD, C1QA, LGALS3, FYB1, CD38, NCOA3,
CD86, MARCO, HCK, SLC11A1, GDF15, SOCS3, FOS, CA2, GPR65, MAFB, CLEC4E, FPR2, GBP2, GADD45B, SIGLEC1, MMP13, PRDM1, ICAM1, PLEK, BLNK, CSF1R, THBS1, PPARG, FPR1, CTSS,
NUPR1, CD83, FGL2, TFEC, CLEC7A, MMP12, CFP, IFIT3, STAT4, IGF1, IER3, TLR2, VSIG2, KLF4, PTP4A3, CDKN1A, FCER1G, IL1RN, CD79B, C3, FCGR2B, CD5L, RASGRP1, IRF7, CD200R1,
IL1R2, CD300A, IL7R, CD274, LAPTM5, SERPINB8, MRC1, SLPI, UPP1, FGR, IL6, IL1A, EBI3, SPIB, TLR1, TYROBP, CXCR4, MMP25, GPNMB, CST7, TENT5C, GBP4, ZBP1, OAS2, HOOK2,
APOE, DDR2, CD72, CCR7, CD74, TRPM2, SLC7A11, PF4, SELL, CXCL16, MYO1F, DUSP2, TGFBI, CLEC4D, DUSP12, MMP9, LTB, IFIT2, BCL3, CD36, NAPSA, CALHM6, USP18, ABCG1, POU2F2,
ALPL, CXCL2, RAC2, TNF, JUN, NFE2, PLD4, CTSC, CD180, KLF2, ID2, IRF4, IFITM1, LPAR1, BST1, LCP2, TIMD4, SERPINE1, IRAK3, RTP4, TGM2, CPA4, PLBD1, CD69, ISG20,
FCGR3A, CD48, PILRA, CD163, SLC7A8, LGMN, IL10RA, PRNP, GBP3, MSR1, ITGAM, CD68, ENPP2, LY9, OLR1, CCL3, NR4A1, CCN2, EFNA2, IL10, SLAMF9, SIRPA, PTPN22, OASL, TBXAS1,
BATF, TOX4, CSF2RB, FABP4, CMPK2, NCF4, PTPRC, C3AR1, F10, DDIT4, NFKBIZ, CD4, CD22, IRF1, SEPSECS, GPR84, GSTA3, SPI1, FABP5P1, IFI44, CCM2, GALNT6, P2RY6, CD40, SLAMF7,
CD53, CHEK2, CCRL2, SRGN, TNFAIP2, NPPC, CKB, CELSR1, STAT1, TRAF1, NCF2, GBP5, ITGAL, CLEC10A, F13A1, DPP4, CASP4, IFIT1, PTAFR, JCHAIN, CCND1, UBD, CD55, HOOK1, MMP8,
TGM1, SLAMF8, CP, AXL, MEFV, LTF, OAS3, KIT, SOAT2, DRAM1, ITGB2, GCH1, MMP14, ACOD1, CIITA, SLC15A3, SERPINB2, ITGAX, FADS1, ATP1B1, TSPAN8, SAMSN1, CMKLR1, CX3CR1, ADH7,
CFH, IL2RG, ELF3, MRTFA, CXCL3, FSCN1, NANOG, JUNB, GFI1, ABCA1, IFITM3, MYO1G, ARG2, INPP5D, ID3, CCR2, IRGM, TNFRSF1B, PTPRU, IKZF1, ADAP2, ANXA1, CH25H, PGLYRP1

Transcription factor: SPIC (Spi-C transcription factor)
